GO term: peptidyl-tRNA hydrolase activity
Species: Escherichia coli K-12
Database: Gene Ontology annotations
Description: Catalysis of the reaction: an N-acyl-L-alpha-aminoacyl-tRNA + H2O = an N-acyl-L-amino acid + a tRNA + H+.
Identifier: GO:0004045
Synonyms: aminoacyl-tRNA hydrolase reaction
Parent terms: is a carboxylic ester hydrolase activity; is a catalytic activity, acting on a tRNA
Aspect: molecular function
Evidence codes: EXP inferred from experiment; IBA biological aspect of ancestor; IDA direct assay; IEA electronic annotation

Genes annotated directly (2):
- arfB (peptidyl-tRNA hydrolase, ribosome rescue factor): enables, IDA PMID:21051357; IDA PMID:21418110; IEA; IBA
- pth (peptidyl-tRNA hydrolase): enables, EXP PMID:1833189; EXP PMID:22923517; EXP PMID:4866985; EXP PMID:4898482; 3 more
